olfactory neuroblastoma
Xenopus laevis, Alliance of Genome Resources disease annotations

A malignant olfactory neuroblastoma arising from the olfactory epithelium of the superior nasal cavity and cribriform plate. It is uncommon (3% of nasal tumors) and rarely is associated with the production of excess hormones (e.g., SIADH, Cushing Syndrome). It has a high propensity for multiple local recurrences and bony metastases. (From Holland et al., Cancer Medicine, 3rd ed, p1245; J Laryngol Otol 1998 Jul;112(7):628-33)

Identifier: DOID:369
Synonyms: Aesthesioneuroblastoma; aesthesioneuroblastomas; asthesioneuroblastoma; Esthesioneuroblastoma; Esthesioneuroblastomas; esthesioneuroepithelioma
Parent terms: is a olfactory nerve disease; is a malignant olfactory nerve neoplasm; is a neuroblastoma
Evidence codes: IEA electronic annotation

Associated genes (2):
- hif1a.L (hypoxia inducible factor 1 subunit alpha L homeolog): marker via orthology, IEA based on HIF1A (Hsa)
- hif1a.S (hypoxia inducible factor 1 subunit alpha S homeolog): marker via orthology, IEA based on HIF1A (Hsa)
